Organism: Homo sapiens
Source: miEAA, miRPathDB GO Biological process mature

microRNAs (3):
hsa-miR-130b-3p, hsa-miR-203a-3p, hsa-miR-6810-3p

microRNA set: positive regulation of autophagosome maturation
